Organism: Mus musculus
Source: Alliance of Genome Resources curated wild-type expression (part 2 of 2)
Aspect: anatomical structure

Genes expressed here, continued:
- Plxna2: (TS23, RNA in situ)
- Plxna3: (TS23, RNA in situ)
- Pml: (TS23, RNA in situ)
- Pogz: (TS23, RNA in situ)
- Pole3: (TS23, RNA in situ)
- Polr1e: (TS23, RNA in situ)
- Polr1h: (TS23, RNA in situ)
- Polr2m: (TS23, RNA in situ)
- Porcn: (TS23, RNA in situ)
- Postn: (TS23, RNA in situ)
- Pou1f1: (TS23, RNA in situ)
- Pou2af1: (TS23, RNA in situ)
- Pou3f1: (TS23, RNA in situ)
- Pou3f2: (TS23, RNA in situ)
- Pou6f1: (TS23, RNA in situ)
- Ppbp: (TS23, RNA in situ)
- Ppp1r14b: (TS23, RNA in situ)
- Ppp2ca: (TS23, RNA in situ)
- Ppp2cb: (TS23, RNA in situ)
- Ppp2r1a: (TS23, RNA in situ)
- Ppp2r1b (protein phosphatase 2, regulatory subunit A, beta): (TS23, RNA in situ)
- Ppp2r2c: (TS23, RNA in situ)
- Ppp3ca: (TS23, RNA in situ)
- Prdm5: (TS23, RNA in situ)
- Prickle1: (TS23, RNA in situ)
- Prickle3: (TS23, RNA in situ)
- Prkcb (protein kinase C, beta): (TS23, RNA in situ)
- Prkce: (TS23, RNA in situ)
- Prox2: (TS23, RNA in situ)
- Prr36: (TS23, RNA in situ)
- Prune2: (TS23, RNA in situ)
- Psmd14 (proteasome (prosome, macropain) 26S subunit, non-ATPase, 14): (TS23, RNA in situ)
- Ptf1a: (TS23, RNA in situ)
- Ptgr1: (TS23, RNA in situ)
- Ptk2 (PTK2 protein tyrosine kinase 2): (TS25, RNA in situ)
- Qrich1: (TS23, RNA in situ)
- Rab1a: (TS23, RNA in situ)
- Rab3ip: (TS23, RNA in situ)
- Rabgef1: (TS23, RNA in situ)
- Rac1 (Rac family small GTPase 1): (TS25, RNA in situ)
- Rac3: (TS23, RNA in situ)
- Rack1 (receptor for activated C kinase 1): (TS23, RNA in situ)
- Raf1: (TS23, RNA in situ)
- Rai1: (TS23, RNA in situ)
- Rapgef1: (TS23, RNA in situ)
- Rara: (TS23, RNA in situ)
- Rarb (retinoic acid receptor, beta): (TS23, RNA in situ)
- Rarg: (TS23, RNA in situ)
- Rarres2: (TS23, RNA in situ)
- Rassf8: (TS23, RNA in situ)
- Rbbp5: (TS23, RNA in situ)
- Rbpms: (TS23, RNA in situ)
- Rbsn: (TS23, RNA in situ)
- Rbx1: (TS23, RNA in situ)
- Rcbtb1: (TS23, RNA in situ)
- Rcor3: (TS23, RNA in situ)
- Rela: (TS23, RNA in situ)
- Relt: (TS23, RNA in situ)
- Repin1: (TS23, RNA in situ)
- Rere (arginine glutamic acid dipeptide (RE) repeats): (TS23, RNA in situ)
- Rest: (TS23, RNA in situ)
- Ret: (TS23, RNA in situ)
- Rfng: (TS23, RNA in situ)
- Rfx1: (TS23, RNA in situ)
- Rfx3: (TS23, RNA in situ)
- Rfx5: (TS23, RNA in situ)
- Rfxank: (TS23, RNA in situ)
- Rgs2: (TS23, RNA in situ)
- Rgs5: (TS25, RNA in situ)
- Rhobtb1: (TS23, RNA in situ)
- Rhox9: (TS23, RNA in situ)
- Rimkla: (TS23, RNA in situ)
- Ring1 (ring finger protein 1): (TS23, RNA in situ)
- Rnf103: (TS23, RNA in situ)
- Rnf11: (TS23, RNA in situ)
- Rnf114: (TS23, RNA in situ)
- Rnf115: (TS23, RNA in situ)
- Rnf121: (TS23, RNA in situ)
- Rnf13: (TS23, RNA in situ)
- Rnf138: (TS23, RNA in situ)
- Rnf14: (TS23, RNA in situ)
- Rnf146 (ring finger protein 146): (TS23, RNA in situ)
- Rnf149: (TS23, RNA in situ)
- Rnf180: (TS23, RNA in situ)
- Rnf185: (TS23, RNA in situ)
- Rnf187 (ring finger protein 187): (TS23, RNA in situ); (TS25, RNA in situ)
- Rnf19a: (TS23, RNA in situ)
- Rnf2 (ring finger protein 2): (TS23, RNA in situ)
- Rnf20: (TS23, RNA in situ)
- Rnf220: (TS23, RNA in situ)
- Rnf24: (TS23, RNA in situ)
- Rnf26: (TS23, RNA in situ)
- Rnf32: (TS23, RNA in situ)
- Rnf34: (TS23, RNA in situ)
- Rnf4: (TS23, RNA in situ)
- Rnf40: (TS23, RNA in situ)
- Rnf43: (TS23, RNA in situ)
- Rnf6: (TS23, RNA in situ)
- Rnf7: (TS23, RNA in situ)
- Robo4: (TS23, RNA in situ)
- Rock2 (Rho-associated coiled-coil containing protein kinase 2): (TS23, RNA in situ)
- Ror1: (TS25, RNA in situ)
- Ror2: (TS25, RNA in situ)
- Rorc: (TS23, RNA in situ)
- Rpsa: (TS23, RNA in situ)
- Rreb1: (TS23, RNA in situ)
- Rsf1: (TS23, RNA in situ)
- Rspo1: (TS25, RNA in situ)
- Rspo2: (TS25, RNA in situ)
- Rspo3: (TS25, RNA in situ)
- Rtn3: (TS23, RNA in situ)
- Rtn4: (TS23, RNA in situ)
- Runx1 (runt related transcription factor 1): (TS23, RNA in situ)
- Runx3: (TS23, RNA in situ)
- Rxra: (TS23, RNA in situ)
- S1pr3: (TS23, RNA in situ)
- Sap30bp: (TS23, RNA in situ)
- Satb1: (TS23, RNA in situ)
- Satb2: (TS23, RNA in situ)
- Scaper: (TS23, RNA in situ)
- Scarb2: (TS23, RNA in situ)
- Scel: (TS23, RNA in situ)
- Schip1: (TS23, RNA in situ)
- Scmh1: (TS23, RNA in situ); (TS25, RNA in situ)
- Scube1: (TS23, RNA in situ)
- Sdc2 (syndecan 2): (TS23, RNA in situ)
- Sdc3: (TS23, RNA in situ)
- Sdc4: (TS23, RNA in situ)
- Sel1l: (TS23, RNA in situ)
- Sema3b: (TS23, RNA in situ)
- Sema3c: (TS23, RNA in situ); (TS25, RNA in situ)
- Sema3f: (TS23, RNA in situ)
- Sema4f: (TS23, RNA in situ)
- Sema5a: (TS23, RNA in situ)
- Sema5b: (TS23, RNA in situ)
- Sema6c: (TS23, RNA in situ)
- Sertad2: (TS23, RNA in situ)
- Sf1: (TS23, RNA in situ)
- Sf3a2: (TS23, RNA in situ)
- Sfrp1: (TS23, RNA in situ)
- Sh3rf1 (SH3 domain containing ring finger 1): (TS23, RNA in situ)
- Sharpin: (TS23, RNA in situ)
- Shox2: (TS23, RNA in situ)
- Sin3b: (TS23, RNA in situ)
- Six1: (TS23, RNA in situ)
- Six2 (sine oculis-related homeobox 2): (TS23, RNA in situ)
- Six4: (TS23, RNA in situ)
- Skp1: (TS23, RNA in situ)
- Slc30a9 (solute carrier family 30 (zinc transporter), member 9): (TS23, RNA in situ)
- Slit3: (TS24, RNA in situ) PMID:10349621; (TS25, RNA in situ) PMID:10349621
- Smad2 (SMAD family member 2): (TS23, RNA in situ)
- Smad3 (SMAD family member 3): (TS23, RNA in situ)
- Smad4: (TS23, RNA in situ)
- Smad5: (TS23, RNA in situ)
- Smad7: (TS23, RNA in situ)
- Smad9: (TS23, RNA in situ)
- Smarca1: (TS23, RNA in situ)
- Smarca2: (TS23, RNA in situ)
- Smarca4: (TS23, RNA in situ)
- Smarca5: (TS23, RNA in situ)
- Smarcal1: (TS23, RNA in situ)
- Smarcb1: (TS23, RNA in situ)
- Smarcc1: (TS23, RNA in situ)
- Smarcc2: (TS23, RNA in situ)
- Smarcd1: (TS23, RNA in situ)
- Smarcd2: (TS23, RNA in situ)
- Smarcd3: (TS23, RNA in situ)
- Smndc1: (TS23, RNA in situ)
- Smo: (TS23, RNA in situ)
- Smurf1 (SMAD specific E3 ubiquitin protein ligase 1): (TS23, RNA in situ)
- Smurf2: (TS23, RNA in situ)
- Snai1: (TS23, RNA in situ); (TS25, RNA in situ)
- Snai2: (TS23, RNA in situ); (TS25, RNA in situ)
- Snai3 (snail family zinc finger 3): (TS25, RNA in situ)
- Snap91 (synaptosomal-associated protein 91): (TS23, RNA in situ)
- Snapc2: (TS23, RNA in situ)
- Snapc4: (TS23, RNA in situ)
- Snapc5: (TS23, RNA in situ)
- Snw1: (TS23, RNA in situ)
- Sort1: (TS23, RNA in situ)
- Sox10: (TS23, RNA in situ); (TS25, RNA in situ)
- Sox12: (TS23, RNA in situ)
- Sox15: (TS23, RNA in situ)
- Sox17 (SRY (sex determining region Y)-box 17): (TS23, RNA in situ)
- Sox2: (TS23, RNA in situ)
- Sox30: (TS23, RNA in situ)
- Sox4 (SRY (sex determining region Y)-box 4): (TS23, RNA in situ)
- Sox6: (TS23, RNA in situ)
- Sox7: (TS23, RNA in situ)
- Sox9: (TS23, RNA in situ)
- Sp110: (TS23, RNA in situ)
- Sp3: (TS23, RNA in situ)
- Spdef: (TS23, RNA in situ)
- Spen: (TS23, RNA in situ)
- Spic (Spi-C transcription factor (Spi-1/PU.1 related)): (TS23, RNA in situ)
- Spopl: (TS23, RNA in situ)
- Sppl2a: (TS23, RNA in situ)
- Sprr1a: (TS25, RNA in situ)
- Spryd4: (TS23, RNA in situ)
- Sqstm1: (TS23, RNA in situ)
- Srd5a2: (TS25, RNA in situ)
- Srebf1: (TS23, RNA in situ)
- Srebf2: (TS23, RNA in situ)
- Srf: (TS23, RNA in situ)
- Ssr1 (signal sequence receptor, alpha): (TS23, RNA in situ)
- Ssr2: (TS23, RNA in situ)
- Ssr3: (TS23, RNA in situ)
- Sst: (TS23, RNA in situ)
- Stab1: (TS23, RNA in situ)
- Stab2 (stabilin 2): (TS23, RNA in situ)
- Stambp: (TS23, RNA in situ)
- Stat1: (TS23, RNA in situ)
- Stat3: (TS23, RNA in situ)
- Stbd1 (starch binding domain 1): (TS23, RNA in situ)
- Stmn1: (TS23, RNA in situ)
- Stmn2: (TS23, RNA in situ)
- Ston1: (TS23, RNA in situ)
- Stra6: (TS24, RNA in situ) PMID:9203140
- Sub1: (TS23, RNA in situ)
- Supt3: (TS23, RNA in situ)
- Supt4a: (TS23, RNA in situ)
- Supt6: (TS23, RNA in situ)
- T: (TS23, RNA in situ)
- Tab1: (TS23, RNA in situ)
- Tacc3: (TS23, RNA in situ)
- Taf11: (TS23, RNA in situ)
- Taf4b: (TS23, RNA in situ)
- Taf5l: (TS23, RNA in situ)
- Taf7: (TS23, RNA in situ)
- Taf9: (TS23, RNA in situ)
- Tagln: (TS23, RNA in situ)
- Tardbp: (TS23, RNA in situ)
- Tbc1d2b: (TS23, RNA in situ)
- Tbl1x: (TS23, RNA in situ)
- Tbl3: (TS23, RNA in situ)
- Tbx10: (TS23, RNA in situ)
- Tbx15 (T-box 15): (TS23, RNA in situ)
- Tbx19: (TS23, RNA in situ)
- Tbx2: (TS23, RNA in situ)
- Tbx20 (T-box 20): (TS23, RNA in situ)
- Tbx21: (TS23, RNA in situ)
- Tbx3: (TS23, RNA in situ)
- Tbx4: (TS23, RNA in situ)
- Tbx5: (TS23, RNA in situ)
- Tbx6: (TS23, RNA in situ)
- Tcea1: (TS23, RNA in situ)
- Tcea3: (TS23, RNA in situ)
- Tcf19: (TS23, RNA in situ)
- Tcf21: (TS23, RNA in situ)
- Tcf25: (TS23, RNA in situ)
- Tcf4: (TS23, RNA in situ)
- Tcf7: (TS23, RNA in situ)
- Tcf7l1: (TS23, RNA in situ)
- Tcf7l2: (TS23, RNA in situ)
- Tead3: (TS23, RNA in situ)
- Tef (thyrotroph embryonic factor): (TS23, RNA in situ)
- Tfap2a (transcription factor AP-2, alpha): (TS27, RNA in situ); (TS23, RNA in situ)
- Tfap2b: (TS23, RNA in situ)
- Tfap2d: (TS23, RNA in situ)
- Tfap4: (TS23, RNA in situ)
- Tfcp2: (TS23, RNA in situ)
- Tfdp1 (transcription factor Dp 1): (TS23, RNA in situ)
- Tgfb1i1: (TS23, RNA in situ)
- Tgfb2: (TS23, RNA in situ)
- Tgfbr2: (TS23, RNA in situ)
- Tgif2: (TS23, RNA in situ)
- Tgif2lx1: (TS23, RNA in situ)
- Thap4: (TS23, RNA in situ)
- Thbd: (TS23, RNA in situ)
- Thbs1: (TS23, RNA in situ)
- Thrap3: (TS23, RNA in situ)
- Ticam1: (TS23, RNA in situ)
- Timm10: (TS23, RNA in situ)
- Timm8b: (TS23, RNA in situ)
- Timm9: (TS23, RNA in situ)
- Tjp2: (TS23, RNA in situ)
- Tle1: (TS23, RNA in situ)
- Tlx1: (TS23, RNA in situ)
- Tlx2: (TS23, RNA in situ)
- Tlx3: (TS23, RNA in situ)
- Tmem68 (transmembrane protein 68): (TS23, RNA in situ)
- Tmprss4: (TS23, RNA in situ)
- Tnfaip3: (TS23, RNA in situ)
- Tnfrsf10b: (TS23, RNA in situ)
- Tnfrsf12a: (TS23, RNA in situ)
- Tnfsf11: (TS23, RNA in situ)
- Tnfsf13b: (TS23, RNA in situ)
- Tnr: (TS23, RNA in situ)
- Tomm20 (translocase of outer mitochondrial membrane 20): (TS23, RNA in situ)
- Tomm22: (TS23, RNA in situ)
- Tomm6: (TS23, RNA in situ)
- Tox: (TS23, RNA in situ)
- Tox4: (TS23, RNA in situ)
- Traf2: (TS23, RNA in situ)
- Traf3: (TS23, RNA in situ)
- Traf4: (TS23, RNA in situ)
- Traf5: (TS23, RNA in situ)
- Traf7: (TS23, RNA in situ)
- Trak2: (TS23, RNA in situ)
- Trerf1: (TS23, RNA in situ)
- Trim12c: (TS23, RNA in situ)
- Trim13: (TS23, RNA in situ)
- Trim14: (TS23, RNA in situ)
- Trim16: (TS23, RNA in situ)
- Trim2 (tripartite motif-containing 2): (TS23, RNA in situ)
- Trim24: (TS23, RNA in situ)
- Trim25: (TS23, RNA in situ)
- Trim26: (TS23, RNA in situ)
- Trim27: (TS23, RNA in situ)
- Trim3: (TS23, RNA in situ)
- Trim30a: (TS23, RNA in situ)
- Trim32: (TS23, RNA in situ)
- Trim33 (tripartite motif-containing 33): (TS23, RNA in situ)
- Trim37: (TS23, RNA in situ)
- Trim39: (TS23, RNA in situ)
- Trim44: (TS23, RNA in situ)
- Trim47 (tripartite motif-containing 47): (TS23, RNA in situ)
- Trim59: (TS23, RNA in situ)
- Trim62: (TS23, RNA in situ)
- Trim8: (TS23, RNA in situ)
- Trim9: (TS23, RNA in situ)
- Trip12: (TS23, RNA in situ)
- Trip6: (TS23, RNA in situ)
- Trp53: (TS23, RNA in situ)
- Trp53rkb: (TS23, RNA in situ)
- Trp63: (TS23, RNA in situ)
- Trpm5: (TS23, RNA in situ)
- Trps1: (TS23, RNA in situ)
- Tsc22d1: (TS23, RNA in situ)
- Tsc22d3: (TS23, RNA in situ)
- Tsc22d4 (Tsc22 domain family, member 4): (TS23, RNA in situ)
- Tshz1: (TS23, RNA in situ)
- Tshz2: (TS23, RNA in situ)
- Tspan13: (TS23, RNA in situ)
- Tst: (TS23, RNA in situ)
- Ttf1: (TS23, RNA in situ)
- Ttr: (TS23, RNA in situ)
- Twist1: (TS23, RNA in situ); (TS25, RNA in situ)
- Twist2: (TS23, RNA in situ); (TS24, RNA in situ); 1 more
- U2af1: (TS23, RNA in situ)
- Ubox5 (U box domain containing 5): (TS23, RNA in situ)
- Ubtf: (TS23, RNA in situ)
- Uhrf1: (TS23, RNA in situ)
- Uhrf2: (TS23, RNA in situ)
- Unc5c: (TS23, RNA in situ)
- Upk1b: (TS23, RNA in situ); (TS25, RNA in situ)
- Upk3a: (TS25, RNA in situ)
- Usf1: (TS23, RNA in situ)
- Usf2: (TS23, RNA in situ)
- Uty: (TS23, RNA in situ)
- Vangl2 (VANGL planar cell polarity 2): (TS23, RNA in situ); (TS24, RNA in situ) PMID:11709546
- Vegfa: (TS23, RNA in situ)
- Vegfc: (TS23, RNA in situ)
- Vps72: (TS23, RNA in situ)
- Wbp4: (TS23, RNA in situ)
- Wdr77: (TS25, RNA in situ)
- Wif1: (TS25, RNA in situ)
- Wiz: (TS23, RNA in situ)
- Wnt1: (TS25, RNA in situ)
- Wnt10a: (TS25, RNA in situ)
- Wnt10b (WNT family member 10B): (TS25, RNA in situ)
- Wnt11 (WNT family member 11): (TS25, RNA in situ); (TS23, RNA in situ)
- Wnt16: (TS23, RNA in situ); (TS25, RNA in situ)
- Wnt2: (TS23, RNA in situ); (TS25, RNA in situ)
- Wnt2b (wingless-type MMTV integration siteWNT): (TS25, RNA in situ)
- Wnt3a: (TS25, RNA in situ)
- Wnt4: (TS23, RNA in situ); (TS25, RNA in situ)
- Wnt5a: (TS23, RNA in situ); (TS25, RNA in situ)
- Wnt5b: (TS25, RNA in situ)
- Wnt6: (TS25, RNA in situ)
- Wnt7b: (TS25, RNA in situ)
- Wnt9a: (TS25, RNA in situ)
- Wnt9b: (TS23, RNA in situ)
- Wt1: (TS25, RNA in situ)
- Wwtr1: (TS23, RNA in situ)
- Xbp1 (X-box binding protein 1): (TS23, RNA in situ)
- Xiap: (TS23, RNA in situ)
- Yaf2: (TS23, RNA in situ)
- Yeats4: (TS23, RNA in situ)
- Zbbx: (TS23, RNA in situ)
- Zbtb1: (TS23, RNA in situ)
- Zbtb11: (TS23, RNA in situ)
- Zbtb17: (TS23, RNA in situ)
- Zbtb18: (TS23, RNA in situ)
- Zbtb20 (zinc finger and BTB domain containing 20): (TS23, RNA in situ)
- Zbtb21: (TS23, RNA in situ)
- Zbtb22: (TS23, RNA in situ)
- Zbtb24 (zinc finger and BTB domain containing 24): (TS23, RNA in situ)
- Zbtb25: (TS23, RNA in situ)
- Zbtb3: (TS23, RNA in situ)
- Zbtb38: (TS23, RNA in situ)
- Zbtb4: (TS23, RNA in situ)
- Zbtb40: (TS23, RNA in situ)
- Zbtb43 (zinc finger and BTB domain containing 43): (TS23, RNA in situ)
- Zbtb48: (TS23, RNA in situ)
- Zbtb7a: (TS23, RNA in situ)
- Zbtb9: (TS23, RNA in situ)
- Zc3h3: (TS23, RNA in situ)
- Zc3h6: (TS23, RNA in situ)
- Zcchc14: (TS23, RNA in situ)
- Zdhhc16: (TS23, RNA in situ)
- Zdhhc2: (TS23, RNA in situ)
- Zeb2: (TS23, RNA in situ); (TS25, RNA in situ)
- Zfand5: (TS23, RNA in situ)
- Zfand6: (TS23, RNA in situ)
- Zfhx3: (TS23, RNA in situ)
- Zfp105: (TS23, RNA in situ)
- Zfp106: (TS23, RNA in situ)
- Zfp11: (TS23, RNA in situ)
- Zfp110: (TS23, RNA in situ)
- Zfp111: (TS23, RNA in situ)
- Zfp113: (TS23, RNA in situ)
- Zfp12: (TS23, RNA in situ)
- Zfp120 (zinc finger protein 120): (TS23, RNA in situ)
- Zfp13: (TS23, RNA in situ)
- Zfp142: (TS23, RNA in situ)
- Zfp143 (zinc finger protein 143): (TS23, RNA in situ)
- Zfp148: (TS23, RNA in situ)
- Zfp174: (TS23, RNA in situ)
- Zfp180: (TS23, RNA in situ)
- Zfp185 (zinc finger protein 185): (TS23, RNA in situ)
- Zfp2: (TS23, RNA in situ)
- Zfp202: (TS23, RNA in situ)
- Zfp213 (zinc finger protein 213): (TS23, RNA in situ)
- Zfp236: (TS23, RNA in situ)
- Zfp239 (zinc finger protein 239): (TS23, RNA in situ)
- Zfp24: (TS23, RNA in situ)
- Zfp260: (TS23, RNA in situ)
- Zfp263 (zinc finger protein 263): (TS23, RNA in situ)
- Zfp277: (TS23, RNA in situ)
- Zfp281: (TS23, RNA in situ)
- Zfp282: (TS23, RNA in situ)
- Zfp286: (TS23, RNA in situ)
- Zfp3: (TS23, RNA in situ)
- Zfp316: (TS23, RNA in situ)
- Zfp322a: (TS23, RNA in situ)
- Zfp324: (TS23, RNA in situ)
- Zfp326: (TS23, RNA in situ)
- Zfp329 (zinc finger protein 329): (TS23, RNA in situ)
- Zfp334: (TS23, RNA in situ)
- Zfp341: (TS23, RNA in situ)
- Zfp346: (TS23, RNA in situ)
- Zfp354b: (TS23, RNA in situ)
- Zfp358: (TS23, RNA in situ)
- Zfp369 (zinc finger protein 369): (TS23, RNA in situ)
- Zfp36l1: (TS23, RNA in situ)
- Zfp382: (TS23, RNA in situ)
- Zfp384: (TS23, RNA in situ)
- Zfp386: (TS23, RNA in situ)
- Zfp398: (TS23, RNA in situ)
- Zfp40: (TS23, RNA in situ)
- Zfp41: (TS23, RNA in situ)
- Zfp422: (TS23, RNA in situ)
- Zfp445: (TS23, RNA in situ)
- Zfp446: (TS23, RNA in situ)
- Zfp462: (TS23, RNA in situ)
- Zfp467: (TS23, RNA in situ)
- Zfp51: (TS23, RNA in situ)
- Zfp513: (TS23, RNA in situ)
- Zfp516 (zinc finger protein 516): (TS23, RNA in situ)
- Zfp521: (TS23, RNA in situ)
- Zfp523: (TS23, RNA in situ)
- Zfp524: (TS23, RNA in situ)
- Zfp526 (zinc finger protein 526): (TS23, RNA in situ)
- Zfp53: (TS23, RNA in situ)
- Zfp532: (TS23, RNA in situ)
- Zfp536: (TS23, RNA in situ)
- Zfp54: (TS23, RNA in situ)
- Zfp553: (TS23, RNA in situ)
- Zfp566: (TS23, RNA in situ)
- Zfp574: (TS23, RNA in situ)
- Zfp592: (TS23, RNA in situ)
- Zfp597: (TS23, RNA in situ)
- Zfp60: (TS23, RNA in situ)
- Zfp606: (TS23, RNA in situ)
- Zfp61: (TS23, RNA in situ)
- Zfp62: (TS23, RNA in situ)
- Zfp623: (TS23, RNA in situ)
- Zfp626: (TS23, RNA in situ)
- Zfp628: (TS23, RNA in situ)
- Zfp629: (TS23, RNA in situ)
- Zfp639: (TS23, RNA in situ)
- Zfp64: (TS23, RNA in situ)
- Zfp646: (TS23, RNA in situ)
- Zfp647: (TS23, RNA in situ)
- Zfp653: (TS23, RNA in situ)
- Zfp668: (TS23, RNA in situ)
- Zfp687: (TS23, RNA in situ)
- Zfp688: (TS23, RNA in situ)
- Zfp703 (zinc finger protein 703): (TS23, RNA in situ)
- Zfp709: (TS23, RNA in situ)
- Zfp715: (TS23, RNA in situ)
- Zfp747: (TS23, RNA in situ)
- Zfp758: (TS23, RNA in situ)
- Zfp760: (TS23, RNA in situ)
- Zfp764: (TS23, RNA in situ)
- Zfp768: (TS23, RNA in situ)
- Zfp780b: (TS23, RNA in situ)
- Zfp809: (TS23, RNA in situ)
- Zfp810: (TS23, RNA in situ)
- Zfp821: (TS23, RNA in situ)
- Zfp825: (TS23, RNA in situ)
- Zfp830: (TS23, RNA in situ)
- Zfp846: (TS23, RNA in situ)
- Zfp862-ps: (TS23, RNA in situ)
- Zfp87: (TS23, RNA in situ)
- Zfp879: (TS23, RNA in situ)
- Zfp937: (TS23, RNA in situ)
- Zfp94: (TS23, RNA in situ)
- Zfp954: (TS23, RNA in situ)
- Zfp991: (TS23, RNA in situ)
- Zfpl1: (TS23, RNA in situ)
- Zfpm1: (TS23, RNA in situ)
- Zfr: (TS23, RNA in situ)
- Zfx: (TS23, RNA in situ)
- Zfy1: (TS23, RNA in situ)
- Zfyve16: (TS23, RNA in situ)
- Zfyve27: (TS23, RNA in situ)
- Zfyve9: (TS23, RNA in situ)
- Zhx3: (TS23, RNA in situ)
- Zic4: (TS23, RNA in situ)
- Zik1: (TS23, RNA in situ)
- Zim1 (zinc finger, imprinted 1): (TS23, RNA in situ)
- Zim3: (TS23, RNA in situ)
- Zkscan14: (TS23, RNA in situ)
- Zkscan2: (TS23, RNA in situ)
- Zkscan3: (TS23, RNA in situ)
- Zkscan5 (zinc finger with KRAB and SCAN domains 5): (TS23, RNA in situ)
- Zkscan6: (TS23, RNA in situ)
- Zmat2: (TS23, RNA in situ)
- Zmat3: (TS23, RNA in situ)
- Zmat5: (TS23, RNA in situ)
- Zmiz1: (TS23, RNA in situ)
- Zmiz2: (TS23, RNA in situ)
- Zmym5: (TS23, RNA in situ)
- Zmynd8: (TS23, RNA in situ)
- Znrf1: (TS23, RNA in situ)
- Zranb1 (zinc finger, RAN-binding domain containing 1): (TS23, RNA in situ)
- Zranb2: (TS23, RNA in situ)
- Zscan12: (TS23, RNA in situ)
- Zscan20: (TS23, RNA in situ)
- Zxdb: (TS23, RNA in situ)

Further genes annotated to more specific terms (86):
- 4933438K21Rik (RIKEN cDNA 4933438K21 gene)
- Dmd (dystrophin, muscular dystrophy)
- Mlh1 (mutL homolog 1)
- Smug1 (single-strand selective monofunctional uracil DNA glycosylase)
- Dbndd2 (dysbindin domain containing 2)
- Tfap2c (transcription factor AP-2, gamma)
- Uchl1 (ubiquitin carboxy-terminal hydrolase L1)
- Rspo4 (R-spondin 4)
- Igfbp2 (insulin-like growth factor binding protein 2)
- Aicda (activation-induced cytidine deaminase)
- Pms2 (PMS1 homolog2, mismatch repair system component)
- Ripk4 (receptor-interacting serine-threonine kinase 4)
- Apobec3 (apolipoprotein B mRNA editing enzyme, catalytic polypeptide 3)
- Nr2c1 (nuclear receptor subfamily 2, group C, member 1)
- Krt13 (keratin 13)
- Acp3 (acid phosphatase 3)
- Dlx6os3 (distal-less homeobox 6, opposite strand 3)
- S100a6 (S100 calcium binding protein A6 (calcyclin))
- Tbc1d8 (TBC1 domain family, member 8)
- Tdg (thymine DNA glycosylase)
- Cldn3 (claudin 3)
- Hoxb13 (homeobox B13)
- Irs4 (insulin receptor substrate 4)
- Krt19 (keratin 19)
- Grid2 (glutamate receptor, ionotropic, delta 2)
- Apobec1 (apolipoprotein B mRNA editing enzyme, catalytic polypeptide 1)
- Cyp3a41a (cytochrome P450, family 3, subfamily a, polypeptide 41A)
- Wnt7a (WNT family member 7A)
- Mal2 (mal, T cell differentiation protein 2)
- Msh2 (mutS homolog 2)
- Chd2 (chromodomain helicase DNA binding protein 2)
- Sulf1 (sulfatase 1)
- Il17re (interleukin 17 receptor E)
- Gja1 (gap junction protein, alpha 1)
- Bnipl (BCL2/adenovirus E1B 19kD interacting protein like)
- Cmklr2 (chemerin chemokine-like receptor 2)
- Krt8 (keratin 8)
- Lpxn (leupaxin)
- Cldn6 (claudin 6)
- Entpd3 (ectonucleoside triphosphate diphosphohydrolase 3)
- Cyp3a11 (cytochrome P450, family 3, subfamily a, polypeptide 11)
- Sostdc1 (sclerostin domain containing 1)
- Apcdd1 (adenomatosis polyposis coli down-regulated 1)
- Kcnab1 (potassium voltage-gated channel, shaker-related subfamily, beta member 1)
- Lhfpl3 (lipoma HMGIC fusion partner-like 3)
- Tet3 (tet methylcytosine dioxygenase 3)
- Ung (uracil DNA glycosylase)
- Cxcl14 (C-X-C motif chemokine ligand 14)
- Tet2 (tet methylcytosine dioxygenase 2)
- Crygc (crystallin, gamma C)
- Cpm (carboxypeptidase M)
- Dsc3 (desmocollin 3)
- Tcf3 (transcription factor 3)
- Ano9 (anoctamin 9)
- Cldn7 (claudin 7)
- Mbd4 (methyl-CpG binding domain protein 4)
- Krt6a (keratin 6A)
- Fbxw2 (F-box and WD-40 domain protein 2)
- C130075A20Rik
- Col17a1 (collagen, type XVII, alpha 1)
- Clca1 (chloride channel accessory 1)
- Tmprss2 (transmembrane protease, serine 2)
- Tle4 (transducin-like enhancer of split 4)
- Apobec2 (apolipoprotein B mRNA editing enzyme, catalytic polypeptide 2)
- 2310076G05Rik (RIKEN cDNA 2310076G05 gene)
- Th (tyrosine hydroxylase)
- Hs6st1 (heparan sulfate 6-O-sulfotransferase 1)
- Gucy1a1 (guanylate cyclase 1, soluble, alpha 1)
- Tet1 (tet methylcytosine dioxygenase 1)
- Ctnnb1 (catenin beta 1)
- Esr1 (estrogen receptor 1 (alpha))
- Foxa1 (forkhead box A1)
- Slc14a1 (solute carrier family 14 (urea transporter), member 1)
- Sulf2 (sulfatase 2)
- Lhx6 (LIM homeobox protein 6)
- Lrp6 (low density lipoprotein receptor-related protein 6)
- Krt15 (keratin 15)
- Tspan12 (tetraspanin 12)
- Prr5l (proline rich 5 like)
- Hs6st3 (heparan sulfate 6-O-sulfotransferase 3)
- Ptgfr (prostaglandin F receptor)
- Col19a1 (collagen, type XIX, alpha 1)
- Dsg2 (desmoglein 2)
- Smoc2 (SPARC related modular calcium binding 2)
- Hs6st2 (heparan sulfate 6-O-sulfotransferase 2)
- 5230400M03Rik (RIKEN cDNA 5230400M03 gene)

Structure: urethra of female
The urethra of female (TS:23-TS:28). From TS:23 to TS:27, urethra of female is comprised of pelvic urethra of female and phallic urethra of female. At TS:28, urethra of female is comprised of pelvic urethra of female and clitoral urethra of female (syn: external urethra).
Identifier: EMAPA:28747
Parent terms: is a urethra; part of urinary system
Child terms with annotated genes: pelvic urethra of female (279); female urethral gland (2); clitoral urethra (2); phallic urethra of female (82)
